# Indacaterol

Organism: Homo sapiens
Source: DSigDB
Evidence: text mining of abstracts

Genes named with it (5):
- DNAI1 (dynein axonemal intermediate chain 1): PMID 20461692, 23219347, 24638581, 21509737, 24638567, 23409722
- LAMA1 (laminin subunit alpha 1): PMID 23118536, 24638581, 21509737, 24802656, 24004659, 24604791
- ARCN1 (archain 1 coat protein complex I subunit delta): PMID 22122202, 21498063, 21092722, 24238769, 23083839, 20461692
- TLX1NB (TLX1 neighbor): PMID 23617268, 21793716, 23031496, 20522841, 23219347, 22383666
- SGCD (sarcoglycan delta): PMID 24638590, 24638556, 24638561, 24638564, 24638565, 24638544
